# SEMINAL VESICLE

Organism: Homo sapiens
Source: Enrichr library TISSUES Experimental 2025
Set type: genes or proteins expressed in a tissue or cell type
Resource: https://tissues.jensenlab.org/Search

Genes (1808):
ATP5PF ARCN1 URB2 ADGRL1 PSMB6 CNOT8 ZFR NUDC PTPN9 TOR1AIP1 TNPO1 CLDND2 CCR9 TVP23A TMF1 RNF113A HNRNPD KIAA0586 KIF21B MRPL49 COQ3 HSF1 ARSD CTPS1 NCK1
ALDH1A2 RAET1E DERL2 SPTBN1 PCDH18 HPS3 GANC C2CD2 SPTY2D1 ERN1 SRRM1 ERCC3 COPS4 SLC39A14 PAK1IP1 PRRC1 NXNL2 SH2B3 HAPLN4 CST9 THRAP3 HNRNPC SYAP1 CMAS ACOT4
VBP1 COX5B FAM13A SPICE1 CCDC85B IKBIP DNAJC13 KHDC4 SEMA3E PLP1 ITGAV LRRC53 ZNF569 PALS1 CBLL1 ALKBH5 ZNF275 TMC7 RBFA PTGS1 CFAP299 THBS1 PRAG1 IFIT3 EN1
GLTP DHX36 KRTAP11-1 SSBP2 TOGARAM2 CD300LG ZDHHC18 KIAA0930 DNAJC1 CTSF KIAA1217 ACADVL CSRNP3 NUMA1 CNOT12 CFAP20 H3-5 CD38 DDB2 RFESD GPR132 TBC1D15 PHF14 EPCAM WFDC1
RNPEP PTGES RALGAPA2 MATCAP1 PCSK4 RAD21 DUSP10 EID2 JDP2 TTC17 ALDH1B1 LRRC61 BPNT2 PLK2 GLYATL3 PRELID1 WIZ SUCNR1 FARSA PLEKHM2 ANKRD33B DDO PNPO KLHL5 TMUB2
RPAP3 ATP5PD SNX1 PQBP1 POC5 FAM174B STARD3 XK USP6NL SUCLG2 BRF2 FSTL4 PEX19 TRIM32 COMMD8 APIP CNOT4 ATAD3A ZSCAN16 SLC7A6OS RBM42 KCNQ1 CABLES2 DNAAF1 TIMM9
GALNS TMEM165 COX4I1 SGMS2 ZNF185 GPR27 TRA2B FKBP5 IKZF2 FGL1 KCNJ16 CLINT1 VPS26C ZMYND10 EDIL3 QARS1 MAN1A2 COA3 AMDHD1 TRPV2 BYSL TESMIN LSM12 DYNLT2B MCU
TMEM205 CCDC124 MRPL42 RASD2 RPN2 H3-4 TMEM245 TPT1 OAT AMFR PSMD2 KTN1 CES5A NDUFB4 NXF1 ELP2 TSACC ADAMTSL5 RPS7 PFAS RNF19B TXNDC5 DSTYK IFT54 SLC52A1
CANX CWC22 EEF2 CRKL DDAH1 NBEA VAMP4 HMGCL HNRNPU PYROXD2 CANT1 TUBGCP6 AUH TIGD3 PDK4 SSR4 ADGRE3 LYSMD2 GPRC5B SLCO1B1 EPC2 PDCL2 KCNH6 GNB2 HNRNPAB
SLC10A1 UBA3 GCNT7 RHBDD3 H1-3 LRRC57 PRDM11 BEX3 ASDURF ISCA2 DALRD3 ATG4B AIF1L GHDC RASSF2 ZBED8 RPL27 SLC35F4 ASAH1 TOMM20 ZCCHC8 PCCA ANO6 KLF3 XKRX
ZDHHC17 RAD23B SLC10A3 LENEP KLHDC8A NDUFB6 CAMLG MORF4L2 PELP1 TIMM29 PFKP FXN SLC2A10 APPL2 CKS2 SORD UTP11 LAGE3 ITGA11 CAPN1 TMEM128 LIMA1 MRPS23 ECHDC3 DHX9
COA6 ATM ABHD1 NDUFA12 SCO1 PIK3C2A EID2B MAPK4 TRAPPC3 TNFRSF13B RIMS2 NONO MGAT5B NGLY1 MRPL55 CHMP7 RNF43 SUGP1 MRPS35 MAGEB17 SEMA3G KCNG1 PRICKLE2 NXPE4 NFRKB
TNFRSF10B MRTFB UBXN4 MYO1A NAE1 UNC13C MN1 FBXO33 CENPI OR13D1 PPIB APOLD1 ZNF646 MPP7 SAFB TSNAXIP1 NPY2R KIAA1191 BLOC1S6 FUBP1 PABPN1 MSTN FKBP15 RSRC2 MTPAP
MYH13 MPPE1 TSR3 RASSF3 TCF25 METRNL TSPAN6 GTF2B CAPNS1 PDXP MYO1B FBH1 HNRNPLL TULP4 CRYL1 APOO ERP44 COMT SRPK1 COG5 SNAI1 RNF149 ZNF593 MAP4 ZNF518B
ANK3 HIGD2A SEC24D PPEF1 ATAD3B PTBP1 CDT1 MTFR1L GCC1 ESF1 SSMEM1 PDHX PMPCA AMZ1 KYAT3 GABRG3 DCP2 GABRB1 CCDC86 THOC2 SRSF6 GGA3 RAB9A RIC8B A4GALT
RAB5A RMND5B HYLS1 AK2 CLDN1 CCNDBP1 THSD7B SYNJ2 LRPPRC SERINC5 TBC1D13 SCAMP4 NUDT1 SFXN1 SMARCC2 TRMT5 DTNB TGOLN2 GNAT2 TMED2 DPYSL4 GSPT1 GPR3 ABI3BP NFKBID
HADH DNA2 CLPSL2 FIS1 TARS1 MECR GNAO1 CLCN6 OXCT1 IL10 CA13 FGFBP2 MSI1 TENT4A ENPP4 GLYCTK GABRR2 ARFIP2 PKIA FDXR PDCD10 GTF2I GIT2 NSUN6 CYSLTR2
DSCC1 DNAH10 ACADSB TTLL6 ATP5IF1 TXN2 UBE2W ELAVL1 KHDRBS1 ARFGEF2 GFER BCKDHA KHSRP IL25 PTGS2 DISP3 INTS13 FIBP ZCCHC24 SNRNP40 FA2H NDUFB8 RPS6KB2 CWC25 DVL1
NCSTN SPAM1 RPP14 PIAS1 BORA PHF23 TMEM35B PDPR CCDC90B CMC4 MTUS2 PGBD1 PPT1 ZFHX4 SF3B6 BST2 RTL6 NAV2 B3GAT2 KSR1 COX6B1 ROMO1 RPRD1A ST3GAL1 LRRC56
DCTN3 GOSR1 LPCAT2 WRNIP1 MICOS10 GOLPH3 HEATR9 COX6A1 CAPRIN1 CDK9 PRDM8 CYB5B EVC2 GDI2 GVQW3 KDM5A SLC26A3 PRDX1 DENND2B ERCC5 ELF4 MBTPS2 DPP4 GRAP TPD52
IFT22 HDGF TPCN2 TLCD1 PHF2 WNT8B TRMT2A PYGL TRMT6 SENP8 RARRES1 NUMB KCNJ13 PIPOX AFAP1L2 MAP7D2 TBX18 HDDC3 BDH1 AOX1 STK26 ZCWPW2 GRTP1 HNRNPA2B1 MFNG
CRIP2 STX3 DCP1B UBE2QL1 CERT1 M1AP NDUFAF7 MARCHF10 KBTBD11 MYD88 PLS3 TGM3 FAM3B CHTOP TMEM88 PEX5 RPS10 MAP3K4 OTUD7A MTA2 JMY RNF214 GMPPB IDH3B ATP13A2
UQCRFS1 BEND4 MCCC2 MS4A6A LYSMD4 SPATA17 SAMD4B SNAP47 SEPHS1 KLHL26 F7 GABRA4 SGSM3 PPEF2 PAFAH1B1 ECHS1 MCIDAS PDCD2 CYP46A1 THAP10 GCC2 SLC31A2 VCP EFCAB14 AQP11
TFB2M GFOD1 COMMD3-BMI1 TMED9 ISOC2 SEMG2 OAS2 UQCRC1 CYB5R2 EXTL1 ADGRB3 ZFP36 GAR1 RAVER2 DBI HAUS8 TJP3 PTPRF YIPF2 PHF11 CCDC68 POLD1 ABCG5 MYCBP DCPS
RAB17 CRACDL SCARF1 LIMS1 STAC RBM41 SCAF8 MAP3K11 NRIP3 ATP5F1A COPB2 CD81 NDUFB3 DOCK7 CHCHD3 NDUFAF3 CDH23 TUBGCP4 DUSP14 ASCC3 NDRG1 MPC1 CABP5 FKBP14 PSMD13
KCNK16 HES3 DHRS1 USP20 DNAJA1 GPATCH8 PPIG CENPX ZHX3 MRPL16 NANS NUAK1 SLC35A2 VMO1 CHRNA4 TRPC4AP SIK2 CFAP47 KLHL9 BICRAL THUMPD2 ZNF559 POLRMT ENAH DDX23
CCNT2 MRPL1 CNIH1 SERBP1 VASH1 ZSCAN29 DPPA2 SEL1L3 SYF2 RXRB PGPEP1 NPR1 TRIP4 ABCC12 TOMM22 EMSY RAB7A AKR1B1 DDRGK1 GOLGB1 KLHL31 VASP WDR75 HNRNPL CEP350
SUN2 YY2 NDUFA2 NSFL1C STAMBP NOL4L ETF1 AKAP13 PDE4D PRODH OR9K2 EME1 SUCO FAM174A SSR3 FJX1 CARD8 KANK4 GM2A TSHZ1 HDAC10 AKAP1 GLT8D2 FKBP9 PNPLA8
TWF1 CBR3 ZNF618 MRPL47 FKBP7 SRRT ABCD3 NDUFB5 CIAO1 WWOX DPH2 LZTS1 PKNOX2 KIAA1586 AACS FIG4 AARS2 NPC1 RPL10L INTS12 TRAP1 GALE YTHDC2 RSL1D1 PRPF31
ZNF71 NPRL2 FTO IZUMO3 GBA1 BBS9 SPX RSL24D1 PPFIBP2 USP14 CLEC2D ARSA INPP5A DMAC2 ADGRF4 UQCRQ SPDYE4 PHACTR3 SVIP GPM6B DIP2C HHIP ATOX1 SUCLG1 MAGED2
ACHE HDX ZNF488 RAB30 MDH2 KRT19 VAPB NPL RSPO1 LIFR DCTN1 MANBA ZNF667 DTYMK ZFAND1 PKP4 ZNF362 NSUN4 TFDP2 PSMC5 OCIAD1 MCOLN1 H2BW2 NPM3 H1-0
GDF10 GPR31 TMEM18 PREB RIN1 SMTNL2 HINT1 THEM6 CES2 EWSR1 RYR3 NSUN5 SMARCA2 NEUROG2 SP100 HOXC8 HSD17B10 RRBP1 RCOR3 SMARCD1 SNUPN TACR1 BNIP3L LMNA MMP12
HCRT METTL21C UAP1 HMGB1 PTCD3 DGLUCY LIPT2 ZNF573 IZUMO2 RTP3 NAP1L1 PDZD9 B4GALT2 RITA1 ZFAND2A APOL5 VPS37B TMIGD1 USP47 ARMH1 FGFR1OP2 RAD9A IRX6 OR14K1 AREG
FAM3D GPATCH4 AAGAB SAMD12 KRT86 PPP1R8 WDCP DLGAP1 HMGCR EFTUD2 TRARG1 PAICS ZDHHC20 YPEL5 ANKS6 GFM2 PLA2G5 MRPS26 TOPBP1 SLC25A53 CLPP MUC6 EIF4A2 TLK1 CADPS2
RHEX WNT7B PPDPF UFM1 AKAP7 ZC3HAV1 SNX17 FKBP8 USP30 KLHDC8B HYI C1GALT1 NFIB ZGPAT TMEM200A ATP23 TRAK2 ZSCAN18 OLA1 RAB12 SLC38A10 NAGA COPS5 CKAP5 DDB1
DYM SPRYD7 ZBTB45 ZSCAN30 CARD10 SCARB2 TMEM233 ILF2 GPR82 ATP6AP1 INSM2 H3C7 TDRD3 CCDC51 FLACC1 MAGEB16 UGGT1 CLDN8 BTN1A1 IL18R1 PCGF3 ALMS1 XKR3 PRPF19 DDX28
MRPL45 GLI2 ANO9 SH3D19 RGS6 OR10Q1 CBX1 LRRC75B MIF4GD DIAPH3 CUX2 CNTNAP3B CRTC1 ZNF396 ENPP3 GIPC3 TIMM44 MAPK8IP1 TMOD3 U2SURP ENAM PLD4 ABHD18 SPATA2 CYREN
GLB1 MAP3K8 PHOSPHO2 PNN HAUS1 ZNF678 ANKRD12 VDAC2 MRPL40 GPR161 NRK NLRP7 RNF207 ALLC MVK LYSMD3 TRIM35 ZNF445 RRP36 RAD51B FUT8 FKBP3 MPEG1 GSR CDC42EP3
NIPSNAP2 SCD5 ANXA3 KHDC3L KLF9 CACNG1 RTP5 DCC KDM3B SMOC1 FRMPD4 CCDC69 AGR2 ZNF367 ZNF7 ZBTB5 ZNF280A AUP1 ATP6V1G1 GOLM2 LMNB1 ANGPTL1 CYB5R4 GPER1 HM13
SGPP1 MED15 RETSAT ARHGEF17 HTR1D PAFAH1B3 COQ4 PLSCR5 SRP72 HEXIM1 UTS2B GABRA2 ZC3H18 GPR22 KRT40 PAX2 H3-3B CDHR4 CEP85 TMED4 ZBTB35 CNTNAP3 SPIN2A MDM2 ALYREF
MED4 CDC16 ZNF81 TSPAN32 SOWAHB CEP55 CEP72 TMEM143 TMBIM1 ABCA9 EIF3G ZC2HC1A STK32B TESC DAAM1 SYT2 CATSPERG HSPA9 KPNB1 RNF130 SPG21 A1BG UBE2U XRN2 ABCF3
UTP23 MYOF RBM10 AMH TMEM120B ZNF287 INO80E RAB6A SRP54 GPR75-ASB3 UCN3 FZD9 CLYBL CLPB WDR73 TRIM58 SGO1 ITGB7 ZMYM5 ZIK1 CHRFAM7A MRPL19 LEMD2 CEP76 TFB1M
B4GALT6 OR2AK2 METTL6 NFYB GUCA1B PRDM5 CEP152 MTREX UBR7 GRSF1 MYO5B COL13A1 ZC3H15 COX7C INHBA ZNF609 RAB5B STK17A ACAD9 AIM2 HLX URB1 NDUFS6 PSMD9 TIMM10
ZNF75D ALAS1 ILKAP ZMYM3 WFDC2 CRISPLD1 TNFSF18 EMB DNAJC9 PCBP3 KIAA1549 VSIG10 MMP26 UAP1L1 SUPT4H1 KCNQ3 TOPORS EMC3 LMBRD2 CLDN15 NDUFA8 GABPB1 SET SGTA EFNB2
NDST2 UBA2 CEP83 CRISPLD2 IQCB1 CREBL2 CPNE5 RMDN3 NPC2 EEF1AKMT3 BRD7 SLC7A3 RFPL4A NOBOX FITM1 BET1L ARHGAP15 AKAP8L POC1B PPAN-P2RY11 ZNF48 PIF1 APH1A ZNF860 NDUFAF2
HDGFL2 PCDHB11 KLHL13 VWA1 HEMK1 DOHH HNRNPK CSDC2 GALNT11 ULK3 ENTPD4 IDH1 CCAR1 THRSP SLFN5 RPA3 OR2AE1 KCNJ6 OR4X2 N4BP2L1 SECTM1 CPNE8 TM9SF4 TTI2 MCRS1
CMTM2 GOT2 GOLGA3 GTPBP4 HNRNPA3 MAPT EZR GMPR2 FAM117A DCTN2 RBM8A TTC12 MRPL21 RPN1 FKBP11 GAA GLIS1 RGS19 SPIN2B SF3A3 P4HTM NDUFA1 RIC1 LHCGR GPRIN1
FXR2 BTN3A1 P4HB EXOSC2 ANXA9 GRPEL1 DLG1 HRNR GRIN2D MRE11 CCDC88C COPS7B TCTA CDK16 MAB21L4 EIF5B TULP2 SKIC8 MAST3 SLX9 RIPK4 YKT6 IDH2 PROSER2 IDUA
RPL14 LRRC4B SDF2L1 DHH INTU MPV17L AFAP1 S100A11 ASIC2 RNF121 NMNAT2 KRT5 MAU2 CD151 SUMF2 LRPAP1 UCP3 H3C13 SIX5 KRT24 UBE2N CNBD2 DHFR ALCAM CCDC47
SRRM2 URM1 DHRS7 BICDL2 PNLIPRP3 CEACAM19 CS PTPN2 TNFRSF1A TTC33 DRC11 TRPM1 ORAI3 DHCR7 HARS1 TLX3 TKT GPAT4 ZFP28 PPIAL4G EGLN1 RBL1 EIF2S2 ACSL3 ERGIC1
SETDB2 CCDC15 ADAMTS15 CARS1 FMC1-LUC7L2 CSTF1 SRSF1 LRRC59 FNDC3B LRRC8D TRIM68 RPL36 HNRNPF GCDH PCCB PNKP PALM3 BMF ALG1 PAOX ANKRD39 PLEKHD1 CUL3 NUP50 SLCO2A1
SLC4A9 TMEM9 PIGQ NDUFS5 SCD MTIF3 NOXRED1 ZNF839 SNX21 SMCR8 LRRC31 CALHM3 LRRN4 NNT OCRL MMP23B XKR6 CCDC91 NDUFAF4 EYA2 COPG1 AFG3L2 TMEM87A RTF1 CERK
SYT9 NPM1 KGD4 SCAMP2 RIPPLY3 PSMC2 RPL23 AKIRIN1 COX6C NR5A2 HNRNPM STX8 PEX13 GOLPH3L SEPTIN9 CDKN1C CACNA1E EIF2AK3 ST3GAL3 APOBEC3G POU2F1 CHI3L2 ZNF454 LRRIQ1 GNAI1
NKX3-2 CADM1 POLR3B SEMG1 FKBP2 SLC43A1 ZNF530 MYEF2 HTATSF1 CDC14A SLC39A2 SMARCAD1 SMAP1 IMMP2L PTPRD SF3B3 FANCI SENP7 SMPDL3B VAV1 DYNC2I2 ELOVL5 SPINK2 H1-4 ARID1B
ARL6IP4 XPC CGNL1 NR2C2 PPP4R3A LAMTOR5 PUS1 ZNF544 GOLGA4 LRP5 RHOJ AXIN1 SPZ1 ITIH6 MSANTD2 FAM193B ANKRD30B CPSF2 ACOT6 OR8K1 CHCHD1 LHFPL3 KRT7 ZNF474 FNBP4
ZDHHC6 CSRNP2 PACS1 PECR UBXN7 MAN1B1 DR1 TEX264 SCTR PDCD1LG2 RNASE9 MMUT COX5A ZNF80 ZNF207 ASCC1 KARS1 UBASH3B FHIP2B GPD1 ABCA3 STXBP2 LAP3 TSLIG3B UNG
METTL5 ZNF707 G3BP1 PTCH1 FFAR4 MRPL4 STX12 SEC61B SPRYD3 RPL5 TMEM44 SYT5 RBM5 CALU FMNL2 NUDT8 IL7 MKRN2 SAAL1 TM9SF3 MAP7 COG3 AGTRAP RUVBL2 SLPI
EPS8 SOWAHA TIMM10B CTSV PALB2 FAM186A C4BPB APMAP AP1G1 UBAC1 SART3 WAC PPP1R14B ARL3 ZNF354C MARCHF2 SYT10 NOSTRIN EIF3J NDUFS4 C1GALT1C1 DGAT2 MX1 ARHGEF3 FUS
QRICH1 TRAF3IP2 NARS2 ARGLU1 DDIAS WASHC4 EFCAB10 IKBKG SNX9 PRTFDC1 TCP11X2 TRIM38 EFNA2 CA2 TNRC6A SLC25A13 PYURF CXCL10 UNC93A EIF2S1 ISG15 TM2D3 FHL5 PCSK1 RDH13
CTSA AATF FANCE MED10 PTPN13 ITGA2 CSF3 RANGAP1 TIGD6 COL19A1 ENOX1 ENO1 ZC3H4 CYP27A1 CTNNA3 SIGLECL1 TPST2 TMC4 SUCLA2 TRAIP MAN2A2 CLDN5 BTBD8 APOBEC3C SETD1A
PURG EP400 TPBG TAAR1 HOXA1 ZNF627 CCDC186 HOXB9 SLC9A1 EVI5L PPM1G UBE3B MTMR12 HPN SAMM50 ACSL6 HAL ACSF2 NRBP2 ANKRD26 NAXE DLST KPNA7 ZNF844 ADAMTS20
TUBGCP3 STING1 PCED1B ARHGAP35 ZNF614 ETFB IL17RB F11R AMT MOB4 PHF3 OXR1 CD9 P2RX1 CSTF2 CD59 ESCO1 TMBIM6 NXPE3 FBXW10B DHFR2 CHRDL2 ANKRD34C ZNF90 RNF122
SLCO4C1 TBL1XR1 CHCHD2 PRICKLE3 ANO1 JAG2 BCAT2 PRPF40A RAMAC ZBTB44 PSMB7 DMRTA1 ATP5PO RBBP7 GCSH DMAC2L ELL2 ADGRG4 DYNLT2 AFAP1L1 DSTN ADCY8 SRPX2 RPS25 ISYNA1
HDAC9 OR10X1 KCND3 SMCO3 MTCH1 BUD13 EPHA7 DNAJC21 RFX5 ATP7A SPAG16 HIP1R MT1H MRPS11 QRSL1 EXO5 ACADM NDUFA13 COQ9 PCDHB12 SWI5 RPSA SNX31 ATP1B1 SMYD3
CCDC9B BICC1 SEMA6D SCN1A LIN9 QPCT RRAS SKIL EEF1D PHB1 MAP3K12 BOLA1 ZFYVE28 GGT7 CTNNA1 SLC4A5 ASB5 CPSF6 EPHB4 GLYR1 POLK SLC39A9 COQ5 NRCAM RBBP8NL
EXOC5 KRT83 HHAT PCNP HINT2 CRY2 ILF3 PSME3 SEMA6A LUC7L2 NDUFA5 MED31 ASCC2 H1-2 DUSP5 SGSH CHERP PLD2 TOP3A TAPT1 FAIM COPA CCDC141 ZNF827 NDUFA3
PRR15L LDHAL6A REPS1 DPAGT1 TACSTD2 NUFIP2 KPNA6 CSNK1G3 TADA2B PDS5B MRPL10 ALKBH4 CD276 CHCHD6 MACROD1 AGL KLRG2 HAT1 TRIM44 KIAA0753 RFPL4AL1 BOLA3 MEPCE MANF HSPA13
UBTF MBOAT2 TTC32 INTS8 ZCCHC17 MRPL52 ZNF566 PHF6 ECI1 ARFGAP2 SYT6 CHODL CMC1 TM9SF1 ERP29 IGSF10 AQP3 XRCC6 ALDH6A1 ZNF300 UQCC3 SF3A1 SRSF11 CFAP263 U2AF1L4
UQCRH SAFB2 PGRMC1 PFKM BACE2 DDIT4 TRPM5 PLXDC2 NUCB2 ZSCAN2 ERH NDUFA9 ESPL1 UCHL5 FSIP2 ZSCAN20 SRRM3 TMEM212 SAP30BP RAB6C RBL2 COQ8A RANBP6 SARNP KCNH3
SS18L2 PPIL2 SLMAP NCKAP5L RBM26 TMPRSS3 EML2 TENM1 COG1 OTP STK35 DNAJB14 LNPK IPO4 STX17 MELK YWHAZ ALX1 AKR7A2 RASSF4 DERL1 RBM34 FUBP3 ARMCX4 AARS1
SLAIN1 AKT2 MAPKAPK2 CLCN3 PCMTD2 PRR11 TMEM150A VPS37C SANBR EXOSC9 CORO1C DIAPH1 FADS2 H1-1 ZRANB3 CRH ANO10 TM9SF2 FZD10 APLP2 OR4C3 NECTIN3 RSPH14 LMAN1 MBD5
TGM5 GPR19 ILRUN COMMD3 ANKS1A CLEC3A VWA2 EPGN GPR139 ZBTB26 UQCRB SAYSD1 RORA CLCC1 MCFD2 TAS1R1 CDYL SCRN3 SFSWAP TMEM47 PCGF1 ZCCHC2 CIP2A AFF3 ACO2
DOK7 KCNA5 KLHL14 NDUFV2 TRPC1 MSMP ZNF540 NMRAL1
